methionine synthase activity
Caenorhabditis elegans, Gene Ontology annotations

Catalysis of the reaction: (6S)-5-methyl-5,6,7,8-tetrahydrofolate + L-homocysteine = (6S)-5,6,7,8-tetrahydrofolate + L-methionine.

Identifier: GO:0008705
Synonyms: 5-methyltetrahydrofolate-homocysteine S-methyltransferase activity; cobalamin-dependent methionine synthase activity
Parent terms: is a S-methyltransferase activity
Aspect: molecular function
Evidence codes: IBA biological aspect of ancestor; IEA electronic annotation

Genes annotated directly (1):
- metr-1 (putative methionine synthase): enables, IEA; IBA
